GO term: glutamyl-tRNA aminoacylation
Species: Homo sapiens
Database: Gene Ontology annotations
Description: The process of coupling glutamate to glutamyl-tRNA, catalyzed by glutamyl-tRNA synthetase. The glutamyl-tRNA synthetase is a class-I synthetase. The activated amino acid is transferred to the 2'-OH group of a glutamic acid-accetping tRNA. The 2'-O-aminoacyl-tRNA will ultimately migrate to the 3' position via transesterification.
Identifier: GO:0006424
Parent terms: is a tRNA aminoacylation for protein translation
Aspect: biological process
Evidence codes: IBA biological aspect of ancestor; IDA direct assay; IEA electronic annotation

Genes annotated directly (2):
- EARS2 (glutamyl-tRNA synthetase 2, mitochondrial): involved in, IDA PMID:19805282; IEA; IBA
- EPRS1 (glutamyl-prolyl-tRNA synthetase 1): involved in, IDA PMID:3290852; IEA
